# Epidermal Hyperplasia

Organism: Rattus norvegicus
Source: Rat Genome Database disease ontology annotations
Evidence codes: ISO sequence orthology

An increase in the number of cells in the epidermis without tumor formation.

Genes annotated directly (3):
- Ager (advanced glycosylation end product-specific receptor): ISO PMID:18208974
- Srsf6 (serine and arginine rich splicing factor 6): ISO PMID:24440982
- Stat3 (signal transducer and activator of transcription 3): ISO PMID:23870655

Identifier: DOID:9006285
Parent terms: is a Hyperplasia
